Organism: Mus musculus
Source: miEAA, GO Annotations indirect mature

microRNAs (6):
- mmu-miR-10a-5p
- mmu-miR-10b-5p
- mmu-miR-124-3p
- mmu-miR-126a-5p
- mmu-miR-181a-5p
- mmu-miR-875-3p

microRNA set: phosphatidylserine acyl-chain remodeling (GO:0036150)
